Organism: Mus musculus
Source: singleCellBase
Tissue: Colon

Markers, PMID 30270042 (2):
Ano1, Kit

Cell type: Interstitial cells, Colon
Subtypes: Interstitial cells of Cajal
Papers: Structural Remodeling of the Human Colonic Mesenchyme in Inflammatory Bowel Disease
